Organism: Homo sapiens
Source: Harmonizome dataset GeneRIF Biological Term Annotations
Set type: biological term
Association: gene-biological term associations from literature-supported statements describing functions of genes
Measurement: association by literature curation

Genes (7):
- CDH1 (cadherin 1)
- CDKN1A (cyclin dependent kinase inhibitor 1A)
- CIP2A (cellular inhibitor of PP2A)
- HSP90AA1 (heat shock protein 90 alpha family class A member 1)
- MIR124-1 (microRNA 124-1)
- MIR124-2 (microRNA 124-2)
- MIR124-3 (microRNA 124-3)

Gene set: aggressivity
